Organism: Homo sapiens
Source: miEAA, miRBase Seed family mature

microRNAs (1):
hsa-miR-561-5p

microRNA set: UCAAGGA
